# Myopathic facies

Organism: Homo sapiens
Source: DisGeNET, all sources
Class: Finding

Score 0.1 to 0.3 (44):
- ACTA1 (actin alpha 1, skeletal muscle)
- CPT2 (carnitine palmitoyltransferase 2)
- GLE1 (GLE1 RNA export mediator)
- HNRNPK (heterogeneous nuclear ribonucleoprotein K)
- HOXB1 (homeobox B1)
- KCNH1 (potassium voltage-gated channel subfamily H member 1)
- LAMA2 (laminin subunit alpha 2)
- MIPEP (mitochondrial intermediate peptidase)
- MYH2 (myosin heavy chain 2)
- MYH7 (myosin heavy chain 7)
- MYL1 (myosin light chain 1)
- NEB (nebulin)
- PTCH1 (patched 1)
- PURA (purine rich element binding protein A)
- RYR1 (ryanodine receptor 1)
- SGCB (sarcoglycan beta)
- SLC6A8 (solute carrier family 6 member 8)
- SLC6A9 (solute carrier family 6 member 9)
- VAMP1 (vesicle associated membrane protein 1)
- TAFAZZIN (tafazzin, phospholipid-lysophospholipid transacylase)
- TPM2 (tropomyosin 2)
- TPM3 (tropomyosin 3)
- UBA1 (ubiquitin like modifier activating enzyme 1)
- CNTNAP1 (contactin associated protein 1)
- DPM2 (dolichyl-phosphate mannosyltransferase subunit 2, regulatory)
- KMT2B (lysine methyltransferase 2B)
- CERT1 (ceramide transporter 1)
- KLHL41 (kelch like family member 41)
- GMPPB (GDP-mannose pyrophosphorylase B)
- LRP12 (LDL receptor related protein 12)
- SEPSECS (Sep (O-phosphoserine) tRNA:Sec (selenocysteine) tRNA synthase)
- CCDC174 (coiled-coil domain containing 174)
- QRICH1 (glutamine rich 1)
- MSTO1 (misato mitochondrial distribution and morphology regulator 1)
- SELENON (selenoprotein N)
- GATAD2B (GATA zinc finger domain containing 2B)
- SPTBN4 (spectrin beta, non-erythrocytic 4)
- PIEZO2 (piezo type mechanosensitive ion channel component 2)
- BCL11B (BCL11 transcription factor B)
- GFM2 (GTP dependent ribosome recycling factor mitochondrial GFM2)
- SLC52A3 (solute carrier family 52 member 3)
- TANGO2 (transport and golgi organization 2 homolog)
- STAC3 (SH3 and cysteine rich domain 3)
- EBF3 (EBF transcription factor 3)

UMLS: C0332615
